# regulation of monoatomic anion transport

Organism: Bos taurus
Source: Gene Ontology annotations
Aspect: biological process
Evidence codes: IEA electronic annotation; ISS sequence or structural similarity

Any process that modulates the frequency, rate or extent of the directed movement of anions, atoms or small molecules with a net negative charge into, out of or within a cell, or between cells, by means of some agent such as a transporter or pore.

Genes annotated directly (3):
- RAB11B (RAB11B, member RAS oncogene family): involved in, ISS; IEA
- CA2 (carbonic anhydrase 2): involved in, IEA; ISS
- PDZK1 (PDZ domain containing 1): involved in, ISS

Further genes annotated to more specific terms (1):
ATP8B1

Identifier: GO:0044070
Parent terms: is a regulation of monoatomic ion transport
Regulates: regulates monoatomic anion transport
Child terms with annotated genes: regulation of chloride transport (1)
